Fundus Albipunctatus
Homo sapiens, Harmonizome dataset DisGeNET Gene-Disease Associations

A fundus dystrophy that is characterized by discrete uniform white dots over the entire fundus with greatest density in the midperiphery and no macular involvement. (Human Disease Ontology, DOID_11105)

Link: https://www.disgenet.org/browser/0/1/0/C0311338
Set type: disease
Association: gene-disease associations curated from genetic association studies
Measurement: genetic association by data aggregation from genome-wide association and other genetic association studies

Genes (9):
ERG, KCNMA1, MFRP, PRPH2, RDH12, RDH5, RHO, RLBP1, RPE65
